GO term: C zone
Species: Gallus gallus
Database: Gene Ontology annotations
Description: A region of the A band in which myosin-binding protein C is located and that can be seen by electron microscopy. This is a functional zone that also includes myosin.
Identifier: GO:0014705
Parent terms: is a cellular anatomical structure; part of A band
Aspect: cellular component
Evidence codes: IDA direct assay

Genes annotated directly (1):
- MYBPC2 (myosin binding protein C, fast type): located in, IDA PMID:8834795
